# Hodgkin and reed–sternberg cell, Lymph node, Hodgkin Lymphoma

Organism: Homo sapiens
Source: CellMarker 2.0
Tissue: Lymph node
Condition: Hodgkin Lymphoma

Marker genes (5):
- CD274 (CD274 molecule): reported as PDL1; review (PMID 32703953)
- CD52 (CD52 molecule): review (PMID 32703953)
- HDAC6 (histone deacetylase 6): review (PMID 32703953)
- PDCD1LG2 (programmed cell death 1 ligand 2): reported as PDL2; review (PMID 32703953)
- NOTCH1 (notch receptor 1): review (PMID 32703953)

Papers: Hodgkin lymphoma. Nature reviews. Disease primers 2020 (PMID 32703953)
